GO term: negative regulation of cytoplasmic translational initiation in response to stress
Species: Candida dubliniensis CD36
Database: Gene Ontology annotations
Description: Any process that stops, prevents or reduces the rate of cytoplasmic translation initiation as a result of a stimulus indicating the organism is under stress.
Identifier: GO:1990625
Parent terms: is a negative regulation of translation in response to stress; is a negative regulation of translational initiation in response to stress; is a negative regulation of cytoplasmic translational initiation; is a regulation of cytoplasmic translational initiation in response to stress
Aspect: biological process
Evidence codes: IEA electronic annotation

Genes annotated directly: acts upstream of or within, IEA (4):
DED1, GCN2, HOG1, RMS1
